Organism: Homo sapiens
Source: Harmonizome dataset GO Biological Process Annotations 2025
Set type: biological process
Association: gene-biological process associations from curated gene annotations
Measurement: association by literature curation

Genes (25):
- ADAM12 (ADAM metallopeptidase domain 12)
- ADAMTS15 (ADAM metallopeptidase with thrombospondin type 1 motif 15)
- ADAMTS5 (ADAM metallopeptidase with thrombospondin type 1 motif 5)
- ADGRB3 (adhesion G protein-coupled receptor B3)
- CACNA1H (calcium voltage-gated channel subunit alpha1 H)
- DOCK1 (dedicator of cytokinesis 1)
- DOCK2 (dedicator of cytokinesis 2)
- DOCK5 (dedicator of cytokinesis 5)
- ERVFRD-1 (endogenous retrovirus group FRD member 1, envelope)
- ERVW-1 (endogenous retrovirus group W member 1, envelope)
- IGF1 (insulin like growth factor 1)
- ITGB1 (integrin subunit beta 1)
- KCNH1 (potassium voltage-gated channel subfamily H member 1)
- KLHL40 (kelch like family member 40)
- LOC107985101 (uncharacterized LOC107985101)
- MEF2C (myocyte enhancer factor 2C)
- MYEF2 (myelin expression factor 2)
- MYMK (myomaker, myoblast fusion factor)
- MYOD1 (myogenic differentiation 1)
- NANOS1 (nanos C2HC-type zinc finger 1)
- PLD3 (phospholipase D family member 3)
- SIX4 (SIX homeobox 4)
- SKI (SKI proto-oncogene)
- SORT1 (sortilin 1)
- TMEM182 (transmembrane protein 182)

Gene list: myotube differentiation
The process in which a relatively unspecialized cell acquires specialized features of a myotube cell. Myotube differentiation starts with myoblast fusion and the appearance of specific cell markers (this is the cell development step). Then individual myotubes can fuse to form bigger myotubes and start to contract. Myotubes are multinucleated cells that are formed when proliferating myoblasts exit the cell cycle, differentiate and fuse. (Gene Ontology, GO_0014902)
Link: http://amigo.geneontology.org/amigo/term/GO:0014902
